# PMC8291032-Table 3.Xlsx-Class4Vs3 down-Unnamed 0

Organism: Homo sapiens
Source: Enrichr library Rummagene signatures
Set type: gene sets mined from supplementary tables of open-access papers
Resource: https://rummagene.com/

Labelled down (157):
HMGCS2, NWD1, OR7A17, CTNNA2, CRTAC1, RBFOX1, FXYD2, TCEAL5, UNC13C, CRHR1, CLCNKB, COL9A1, LHB, CAMK2B, CGB2, HBE1, CGB5, SLC10A4, NTF3, NECAB1, GLP2R, TBX22, MYOZ1, DACT2, LRP1B,
MKX, TMEM72, DAPL1, STAC2, KRTAP3-3, MT3, KLK15, JPH2, ETNK2, PTCH2, CGB1, NPAS4, SLC5A5, OR7C2, HBG1, NALCN, LUZP2, ACTC1, HBG2, EYA4, LGR6, HEPACAM, ZAR1, BEX1, IGSF1,
SLC6A1, OSR1, ANO4, TRIM9, WIF1, VXN, CRYM, PLPPR1, NKAIN3, CDH12, BRINP1, SLC5A7, SYT9, GLYAT, OR7A10, ATP13A5, TRDN, SLC7A10, GRIN2A, SCGB3A1, PCDHA10, OR7C1, LEP, SHISA9, DPP10,
AARSD1, RFX6, SCIN, RTL1, CES1, TNMD, TMEM253, MTUS2, PPP1R1A, ABCC8, LDHC, CES1P1, ACTG2, BCAN, CGB3, SPX, TMSB15A, PCDHA6, MARCHF11, ADAMTS19, RPTN, CNN1, LGI3, MYOC, PCDHA8,
APLN, CA8, BMPR1B, VWA5B1, RYR3, CLCNKA, EPHA5, GP1BB, SSTR5, HYAL4, IL17B, BEX2, POU2AF2, CDKL2, DLK1, KLK4, GRM7, PTGES3L-AARSD1, REN, CGB8, CDH8, GRIA2, PLD5, SFTPB, OPCML,
NPR3, MAT1A, AK5, DNAJC22, DAB1, PCSK1N, PPP1R14A, ALX1, BCHE, KLK1, FABP7, ECRG4, TM4SF4, TMEM145, PCDH10, SLC6A15, LINC02210-CRHR1, FOXD3, LRRTM4, KRT81, PCSK2, FGF9, CPA1, KCNA1, DRD2,
SYTL5, CGB7, HHATL, DHRS2, FJX1, CCDC60, CCDC13

Study: PMC8291032
